Lesch-Nyhan Syndrome, Neurologic Variant
Homo sapiens, Rat Genome Database disease ontology annotations

Identifier: DOID:9005497
Synonyms: HPRT Deficiency, Neurologic Variant
Parent terms: is a Lesch-Nyhan syndrome
Evidence codes: IAGP association of genotype and phenotype

Genes annotated directly (1):
- HPRT1 (hypoxanthine phosphoribosyltransferase 1): IAGP from ClinVar; IAGP from ClinVar PMID:10737990; IAGP PMID:24940672
